KRT19
Homo sapiens, miEAA, miRTarBase mature

microRNAs (2):
- hsa-miR-193b-3p
- hsa-miR-335-5p
